# negative regulation of collagen binding (GO:0033342)

Organism: Homo sapiens
Source: miEAA, GO Annotations indirect mature

microRNAs (30):
hsa-miR-526b-5p hsa-miR-16-5p hsa-miR-1260b hsa-miR-4727-5p hsa-miR-6857-5p hsa-miR-6729-3p hsa-miR-2110 hsa-miR-92a-1-5p hsa-miR-375-3p hsa-miR-6774-5p hsa-miR-3150a-3p hsa-miR-4715-3p hsa-miR-6825-5p hsa-miR-3175 hsa-miR-450a-2-3p hsa-miR-939-5p hsa-miR-1264 hsa-miR-1260a hsa-miR-6870-3p hsa-miR-4693-3p hsa-miR-7161-3p hsa-miR-6763-5p hsa-miR-1343-5p hsa-miR-4769-3p hsa-miR-6810-5p
hsa-miR-1224-3p hsa-miR-26b-5p hsa-miR-6817-5p hsa-miR-4683 hsa-miR-635
